chemical compound accumulation: decreased (2-phenylethanol)
Saccharomyces cerevisiae S288C, Saccharomyces Genome Database phenotype annotations

Parent terms: is a chemical compound accumulation: decreased

Genes whose perturbation gives this phenotype (12):
- ARO10 (phenylpyruvate decarboxylase ARO10): null, homozygous diploid, 2-PE production is reduced compared to wt during fermentation PMID:33852023
- AGP1 (amino acid transporter AGP1): null, classical genetics, sorghum juice fermentation medium | α-amino nitrogen (270mg/ PMID:33397627
- ADH5 (alcohol dehydrogenase ADH5): null, classical genetics, sorghum juice fermentation medium | α-amino nitrogen (65mg/L PMID:33397627; null, classical genetics PMID:33502852
- ARO80 (Aro80p): reduction of function, classical genetics, 2-phenylethanol content in brewed sake PMID:34788829
- PDC1 (indolepyruvate decarboxylase 1): null, classical genetics, 9.92% decrease in the concentration of 2-phenylethanol alcohol PMID:33502852
- MEP2 (ammonium permease MEP2): null, classical genetics, sorghum juice fermentation medium | α-amino nitrogen (270mg/ PMID:33397627
- GDH1 (glutamate dehydrogenase (NADP(+)) GDH1): null, classical genetics PMID:33204707; null, classical genetics, sorghum juice fermentation medium | α-amino nitrogen (65mg/L PMID:33397627
- GLY1 (threonine aldolase GLY1): null, classical genetics, 28.69% decrease in the concentration of 2-phenylethanol alcohol PMID:33502852
- ADH6 (NADP-dependent alcohol dehydrogenase): null, classical genetics PMID:33502852
- PDC5 (indolepyruvate decarboxylase 5): null, classical genetics, sorghum juice fermentation medium | α-amino nitrogen (270mg/ PMID:33397627; null, classical genetics, sorghum juice fermentation medium | α-amino nitrogen (65mg/L PMID:33397627
- ILV1 (threonine ammonia-lyase ILV1): null, classical genetics, sorghum juice fermentation medium | α-amino nitrogen (270mg/ PMID:33397627; null, classical genetics, sorghum juice fermentation medium | α-amino nitrogen (65mg/L PMID:33397627; null, classical genetics, 65.78% decrease in the concentration of 2-phenylethanol alcohol PMID:33502852
- LEU2 (3-isopropylmalate dehydrogenase): null, classical genetics, 16.33% decrease in the concentration of 2-phenylethanol alcohol PMID:33502852
